establishment of protein localization
Homo sapiens, miEAA, miRPathDB GO Biological process mature

microRNAs (54):
hsa-miR-1-3p, hsa-miR-100-5p, hsa-miR-1180-3p, hsa-miR-125a-5p, hsa-miR-125b-5p, hsa-miR-126-3p, hsa-miR-1296-5p, hsa-miR-1301-3p, hsa-miR-141-3p, hsa-miR-143-3p, hsa-miR-146a-5p, hsa-miR-148a-3p, hsa-miR-149-5p, hsa-miR-155-5p, hsa-miR-15a-5p, hsa-miR-15b-5p, hsa-miR-16-5p, hsa-miR-181b-5p, hsa-miR-186-5p, hsa-miR-193b-3p, hsa-miR-195-5p, hsa-miR-200a-3p, hsa-miR-205-5p, hsa-miR-218-5p, hsa-miR-22-3p,
hsa-miR-221-3p, hsa-miR-223-3p, hsa-miR-23a-3p, hsa-miR-26a-5p, hsa-miR-27a-3p, hsa-miR-29a-3p, hsa-miR-29b-3p, hsa-miR-30a-5p, hsa-miR-31-5p, hsa-miR-324-3p, hsa-miR-331-3p, hsa-miR-33a-5p, hsa-miR-34a-5p, hsa-miR-378a-3p, hsa-miR-423-3p, hsa-miR-4278, hsa-miR-4428, hsa-miR-493-3p, hsa-miR-503-5p, hsa-miR-615-3p, hsa-miR-625-3p, hsa-miR-652-3p, hsa-miR-663a, hsa-miR-6789-5p, hsa-miR-744-5p,
hsa-miR-877-3p, hsa-miR-92a-3p, hsa-miR-92b-3p, hsa-miR-93-5p
